regulation of microtubule polymerization or depolymerization
Candida albicans SC5314, Gene Ontology annotations

Any process that modulates the frequency, rate or extent of microtubule polymerization or depolymerization by the addition or removal of tubulin heterodimers from a microtubule.

Identifier: GO:0031110
Parent terms: is a regulation of microtubule cytoskeleton organization
Regulates: regulates microtubule polymerization or depolymerization
Aspect: biological process
Evidence codes: IBA biological aspect of ancestor

Genes annotated directly (1):
- CAALFM_C111250WA (microtubule-binding protein): involved in, IBA
